endocytic vesicle membrane
Homo sapiens, miEAA, miRPathDB GO Cellular component mature

microRNAs (17):
- hsa-miR-130a-3p
- hsa-miR-148a-3p
- hsa-miR-152-3p
- hsa-miR-3666
- hsa-miR-7-2-3p
- hsa-miR-1249-3p
- hsa-miR-95-5p
- hsa-miR-124-3p
- hsa-miR-4295
- hsa-miR-19a-3p
- hsa-miR-148b-3p
- hsa-miR-301a-3p
- hsa-miR-7-1-3p
- hsa-miR-9-5p
- hsa-miR-5688
- hsa-miR-4697-3p
- hsa-miR-301b-3p
